# Signaling by the B Cell Receptor (BCR)

Organism: Homo sapiens
Source: miEAA, miRPathDB Reactome mature

microRNAs (16):
hsa-miR-100-5p, hsa-miR-92a-3p, hsa-miR-651-3p, hsa-miR-324-5p, hsa-miR-466, hsa-miR-34c-3p, hsa-miR-493-3p, hsa-miR-4643, hsa-miR-199a-5p, hsa-miR-126-3p, hsa-miR-2054, hsa-miR-143-3p, hsa-miR-4632-3p, hsa-miR-653-5p, hsa-miR-331-3p, hsa-miR-433-3p
